# positive regulation of glycolytic process (GO:0045821)

Organism: Homo sapiens
Source: miEAA, GO Annotations indirect mature

microRNAs (547):
hsa-let-7a-2-3p, hsa-let-7a-5p, hsa-let-7b-5p, hsa-let-7c-5p, hsa-let-7d-5p, hsa-let-7e-5p, hsa-let-7g-3p, hsa-let-7i-5p, hsa-miR-1-3p, hsa-miR-1-5p, hsa-miR-100-5p, hsa-miR-101-3p, hsa-miR-106a-3p, hsa-miR-106a-5p, hsa-miR-106b-3p, hsa-miR-106b-5p, hsa-miR-107, hsa-miR-10a-3p, hsa-miR-1200, hsa-miR-1206, hsa-miR-1229-5p, hsa-miR-1238-3p, hsa-miR-1250-3p, hsa-miR-125a-3p, hsa-miR-125a-5p,
hsa-miR-1260b, hsa-miR-1273h-3p, hsa-miR-1273h-5p, hsa-miR-1276, hsa-miR-1277-5p, hsa-miR-128-3p, hsa-miR-1285-3p, hsa-miR-129-5p, hsa-miR-1298-5p, hsa-miR-1304-3p, hsa-miR-1305, hsa-miR-1306-5p, hsa-miR-130a-3p, hsa-miR-130b-3p, hsa-miR-130b-5p, hsa-miR-1322, hsa-miR-1324, hsa-miR-133a-3p, hsa-miR-1343-3p, hsa-miR-137-3p, hsa-miR-138-1-3p, hsa-miR-138-5p, hsa-miR-141-3p, hsa-miR-142-5p, hsa-miR-144-3p,
hsa-miR-145-5p, hsa-miR-146a-3p, hsa-miR-148b-3p, hsa-miR-149-3p, hsa-miR-150-5p, hsa-miR-151a-3p, hsa-miR-153-5p, hsa-miR-154-3p, hsa-miR-155-5p, hsa-miR-15a-5p, hsa-miR-15b-5p, hsa-miR-16-2-3p, hsa-miR-16-5p, hsa-miR-17-5p, hsa-miR-181a-5p, hsa-miR-181b-5p, hsa-miR-182-5p, hsa-miR-1827, hsa-miR-183-5p, hsa-miR-186-3p, hsa-miR-186-5p, hsa-miR-18a-3p, hsa-miR-18a-5p, hsa-miR-18b-5p, hsa-miR-190a-3p,
hsa-miR-190a-5p, hsa-miR-190b-5p, hsa-miR-1910-3p, hsa-miR-192-5p, hsa-miR-193a-5p, hsa-miR-195-3p, hsa-miR-195-5p, hsa-miR-196a-3p, hsa-miR-196a-5p, hsa-miR-196b-5p, hsa-miR-197-5p, hsa-miR-1976, hsa-miR-199a-3p, hsa-miR-199a-5p, hsa-miR-199b-5p, hsa-miR-19a-3p, hsa-miR-19b-3p, hsa-miR-200a-3p, hsa-miR-200c-5p, hsa-miR-204-5p, hsa-miR-206, hsa-miR-20a-5p, hsa-miR-20b-5p, hsa-miR-21-5p, hsa-miR-210-3p,
hsa-miR-211-3p, hsa-miR-211-5p, hsa-miR-2110, hsa-miR-214-5p, hsa-miR-216a-3p, hsa-miR-216b-5p, hsa-miR-217-5p, hsa-miR-218-1-3p, hsa-miR-218-5p, hsa-miR-219b-3p, hsa-miR-22-3p, hsa-miR-221-3p, hsa-miR-222-3p, hsa-miR-223-5p, hsa-miR-224-3p, hsa-miR-224-5p, hsa-miR-23a-5p, hsa-miR-23b-5p, hsa-miR-24-3p, hsa-miR-25-3p, hsa-miR-2682-5p, hsa-miR-26a-5p, hsa-miR-26b-3p, hsa-miR-26b-5p, hsa-miR-27a-3p,
hsa-miR-27b-3p, hsa-miR-28-5p, hsa-miR-297, hsa-miR-298, hsa-miR-299-3p, hsa-miR-299-5p, hsa-miR-29a-3p, hsa-miR-29a-5p, hsa-miR-29b-3p, hsa-miR-301a-3p, hsa-miR-301a-5p, hsa-miR-301b-3p, hsa-miR-301b-5p, hsa-miR-302a-5p, hsa-miR-302b-5p, hsa-miR-302c-5p, hsa-miR-302d-5p, hsa-miR-302f, hsa-miR-3065-5p, hsa-miR-3074-3p, hsa-miR-30a-5p, hsa-miR-30b-3p, hsa-miR-30c-1-3p, hsa-miR-30c-2-3p, hsa-miR-30e-5p,
hsa-miR-3120-3p, hsa-miR-3121-3p, hsa-miR-3122, hsa-miR-3124-3p, hsa-miR-3128, hsa-miR-3132, hsa-miR-3149, hsa-miR-3150a-3p, hsa-miR-3160-3p, hsa-miR-3166, hsa-miR-3167, hsa-miR-3177-5p, hsa-miR-3187-5p, hsa-miR-3188, hsa-miR-3190-3p, hsa-miR-3191-5p, hsa-miR-3197, hsa-miR-32-5p, hsa-miR-324-5p, hsa-miR-328-3p, hsa-miR-329-3p, hsa-miR-329-5p, hsa-miR-335-5p, hsa-miR-338-3p, hsa-miR-33a-5p,
hsa-miR-340-5p, hsa-miR-34b-5p, hsa-miR-3606-5p, hsa-miR-3609, hsa-miR-361-3p, hsa-miR-3613-3p, hsa-miR-3613-5p, hsa-miR-362-3p, hsa-miR-3620-3p, hsa-miR-363-3p, hsa-miR-3646, hsa-miR-3658, hsa-miR-3662, hsa-miR-3666, hsa-miR-3667-3p, hsa-miR-3668, hsa-miR-367-3p, hsa-miR-3672, hsa-miR-3678-3p, hsa-miR-3680-5p, hsa-miR-3681-3p, hsa-miR-3688-3p, hsa-miR-3689a-3p, hsa-miR-3689b-3p, hsa-miR-3689c,
hsa-miR-3689d, hsa-miR-3690, hsa-miR-3692-3p, hsa-miR-371a-5p, hsa-miR-371b-5p, hsa-miR-372-5p, hsa-miR-373-3p, hsa-miR-373-5p, hsa-miR-374c-5p, hsa-miR-377-5p, hsa-miR-378a-5p, hsa-miR-382-3p, hsa-miR-383-5p, hsa-miR-3908, hsa-miR-3913-5p, hsa-miR-3921, hsa-miR-3924, hsa-miR-3929, hsa-miR-3934-5p, hsa-miR-3941, hsa-miR-409-3p, hsa-miR-410-3p, hsa-miR-412-3p, hsa-miR-421, hsa-miR-423-3p,
hsa-miR-424-3p, hsa-miR-424-5p, hsa-miR-4252, hsa-miR-4271, hsa-miR-4273, hsa-miR-4279, hsa-miR-4282, hsa-miR-4284, hsa-miR-4286, hsa-miR-4287, hsa-miR-429, hsa-miR-4295, hsa-miR-4302, hsa-miR-4311, hsa-miR-4312, hsa-miR-432-3p, hsa-miR-432-5p, hsa-miR-4324, hsa-miR-4325, hsa-miR-4326, hsa-miR-433-3p, hsa-miR-4418, hsa-miR-4463, hsa-miR-4464, hsa-miR-4470,
hsa-miR-4478, hsa-miR-4484, hsa-miR-4486, hsa-miR-4487, hsa-miR-4491, hsa-miR-4495, hsa-miR-4499, hsa-miR-449c-5p, hsa-miR-450a-1-3p, hsa-miR-450a-2-3p, hsa-miR-451b, hsa-miR-4524b-3p, hsa-miR-454-3p, hsa-miR-455-3p, hsa-miR-4635, hsa-miR-4638-3p, hsa-miR-4639-3p, hsa-miR-4640-5p, hsa-miR-4643, hsa-miR-4649-3p, hsa-miR-4649-5p, hsa-miR-4653-5p, hsa-miR-4657, hsa-miR-4662a-3p, hsa-miR-4662a-5p,
hsa-miR-4670-3p, hsa-miR-4672, hsa-miR-4682, hsa-miR-4683, hsa-miR-4685-3p, hsa-miR-4691-5p, hsa-miR-4696, hsa-miR-4698, hsa-miR-4709-3p, hsa-miR-4711-3p, hsa-miR-4717-3p, hsa-miR-4719, hsa-miR-4720-3p, hsa-miR-4722-3p, hsa-miR-4725-3p, hsa-miR-4726-5p, hsa-miR-4728-5p, hsa-miR-4729, hsa-miR-4735-3p, hsa-miR-4748, hsa-miR-4753-3p, hsa-miR-4761-5p, hsa-miR-4762-3p, hsa-miR-4763-5p, hsa-miR-4764-5p,
hsa-miR-4768-5p, hsa-miR-4771, hsa-miR-4772-5p, hsa-miR-4781-3p, hsa-miR-4786-5p, hsa-miR-4789-3p, hsa-miR-4789-5p, hsa-miR-4793-3p, hsa-miR-4797-5p, hsa-miR-4798-3p, hsa-miR-4799-5p, hsa-miR-4804-3p, hsa-miR-483-3p, hsa-miR-484, hsa-miR-485-5p, hsa-miR-487a-3p, hsa-miR-488-3p, hsa-miR-490-5p, hsa-miR-494-3p, hsa-miR-495-5p, hsa-miR-496, hsa-miR-497-3p, hsa-miR-497-5p, hsa-miR-498-5p, hsa-miR-5000-5p,
hsa-miR-500a-5p, hsa-miR-5011-5p, hsa-miR-505-3p, hsa-miR-508-5p, hsa-miR-5089-3p, hsa-miR-509-3-5p, hsa-miR-509-5p, hsa-miR-5093, hsa-miR-5094, hsa-miR-510-3p, hsa-miR-511-3p, hsa-miR-513a-5p, hsa-miR-5186, hsa-miR-5189-5p, hsa-miR-5193, hsa-miR-5195-3p, hsa-miR-5196-3p, hsa-miR-519a-3p, hsa-miR-519b-3p, hsa-miR-519c-3p, hsa-miR-519d-3p, hsa-miR-520c-3p, hsa-miR-520d-5p, hsa-miR-520g-3p, hsa-miR-520h,
hsa-miR-522-3p, hsa-miR-524-5p, hsa-miR-526b-5p, hsa-miR-532-3p, hsa-miR-539-5p, hsa-miR-544a, hsa-miR-544b, hsa-miR-545-5p, hsa-miR-548a-3p, hsa-miR-548a-5p, hsa-miR-548ab, hsa-miR-548ad-3p, hsa-miR-548ad-5p, hsa-miR-548ae-5p, hsa-miR-548ah-5p, hsa-miR-548ak, hsa-miR-548am-5p, hsa-miR-548ap-5p, hsa-miR-548aq-5p, hsa-miR-548ar-3p, hsa-miR-548ar-5p, hsa-miR-548as-5p, hsa-miR-548au-5p, hsa-miR-548av-5p, hsa-miR-548ay-5p,
hsa-miR-548az-3p, hsa-miR-548b-5p, hsa-miR-548bb-5p, hsa-miR-548c-5p, hsa-miR-548d-5p, hsa-miR-548e-3p, hsa-miR-548e-5p, hsa-miR-548f-3p, hsa-miR-548h-5p, hsa-miR-548i, hsa-miR-548j-5p, hsa-miR-548k, hsa-miR-548l, hsa-miR-548o-5p, hsa-miR-548w, hsa-miR-548y, hsa-miR-550b-3p, hsa-miR-551b-5p, hsa-miR-558, hsa-miR-5580-3p, hsa-miR-5582-3p, hsa-miR-5584-5p, hsa-miR-5585-3p, hsa-miR-5586-3p, hsa-miR-559,
hsa-miR-5590-3p, hsa-miR-561-3p, hsa-miR-562, hsa-miR-567, hsa-miR-5681b, hsa-miR-5690, hsa-miR-5692a, hsa-miR-5694, hsa-miR-5696, hsa-miR-574-5p, hsa-miR-576-3p, hsa-miR-576-5p, hsa-miR-577, hsa-miR-578, hsa-miR-579-3p, hsa-miR-582-5p, hsa-miR-583, hsa-miR-589-3p, hsa-miR-603, hsa-miR-607, hsa-miR-6073, hsa-miR-6086, hsa-miR-612, hsa-miR-613, hsa-miR-6134,
hsa-miR-616-5p, hsa-miR-625-3p, hsa-miR-627-3p, hsa-miR-640, hsa-miR-6499-3p, hsa-miR-6502-3p, hsa-miR-6504-3p, hsa-miR-6511a-5p, hsa-miR-6512-3p, hsa-miR-6513-5p, hsa-miR-6514-3p, hsa-miR-6516-5p, hsa-miR-652-3p, hsa-miR-655-3p, hsa-miR-660-3p, hsa-miR-661, hsa-miR-664b-3p, hsa-miR-665, hsa-miR-670-3p, hsa-miR-6716-5p, hsa-miR-6720-5p, hsa-miR-6727-3p, hsa-miR-6729-5p, hsa-miR-6734-3p, hsa-miR-6739-3p,
hsa-miR-6742-3p, hsa-miR-6747-3p, hsa-miR-6749-3p, hsa-miR-675-3p, hsa-miR-6755-5p, hsa-miR-6760-5p, hsa-miR-6763-5p, hsa-miR-6765-5p, hsa-miR-6768-5p, hsa-miR-6771-3p, hsa-miR-6778-3p, hsa-miR-6779-5p, hsa-miR-6780a-3p, hsa-miR-6780a-5p, hsa-miR-6780b-5p, hsa-miR-6783-3p, hsa-miR-6785-5p, hsa-miR-6788-5p, hsa-miR-6790-3p, hsa-miR-6791-3p, hsa-miR-6792-3p, hsa-miR-6799-5p, hsa-miR-6806-5p, hsa-miR-6807-3p, hsa-miR-6807-5p,
hsa-miR-6808-5p, hsa-miR-6809-3p, hsa-miR-6810-5p, hsa-miR-6811-3p, hsa-miR-6815-3p, hsa-miR-6817-3p, hsa-miR-6821-3p, hsa-miR-6829-3p, hsa-miR-6832-3p, hsa-miR-6833-3p, hsa-miR-6833-5p, hsa-miR-6838-5p, hsa-miR-6840-3p, hsa-miR-6847-3p, hsa-miR-6849-3p, hsa-miR-6851-5p, hsa-miR-6852-5p, hsa-miR-6853-3p, hsa-miR-6857-5p, hsa-miR-6860, hsa-miR-6864-3p, hsa-miR-6867-5p, hsa-miR-6873-3p, hsa-miR-6880-3p, hsa-miR-6880-5p,
hsa-miR-6881-3p, hsa-miR-6883-5p, hsa-miR-6884-5p, hsa-miR-6893-5p, hsa-miR-6894-3p, hsa-miR-7106-5p, hsa-miR-7108-3p, hsa-miR-7110-3p, hsa-miR-7111-3p, hsa-miR-7154-5p, hsa-miR-7156-5p, hsa-miR-7159-5p, hsa-miR-7160-5p, hsa-miR-744-5p, hsa-miR-7515, hsa-miR-759, hsa-miR-764, hsa-miR-766-3p, hsa-miR-7703, hsa-miR-7844-5p, hsa-miR-7847-3p, hsa-miR-7977, hsa-miR-8054, hsa-miR-8055, hsa-miR-8060,
hsa-miR-8063, hsa-miR-8064, hsa-miR-8485, hsa-miR-873-3p, hsa-miR-876-5p, hsa-miR-877-3p, hsa-miR-887-5p, hsa-miR-889-3p, hsa-miR-890, hsa-miR-9-3p, hsa-miR-9-5p, hsa-miR-92a-3p, hsa-miR-92b-3p, hsa-miR-93-5p, hsa-miR-933, hsa-miR-935, hsa-miR-939-3p, hsa-miR-940, hsa-miR-944, hsa-miR-98-5p, hsa-miR-99a-5p, hsa-miR-99b-5p
